Transcription factor: ZNF444 (zinc finger protein 444)
Species: Homo sapiens
Database: ChEA3 tissue library, cervix
Content: genes co-expressed with the factor in samples of this tissue

Co-expressed genes (300):
MAST3, SHROOM1, FOXB1, SLC25A42, TFAP4, U2AF1L4, AFMID, ODAD3, ADAMTS18, OTUD7A, KXD1, RND2, ZNF792, SLC22A2, ANKRD13D, IL1RAPL1, ZNF219, USF1, PAX5, ADRB1, ZNF66, MSX1, RP11-1021N1.1, ADCY9, ELAVL3,
KCNMB4, GRIA4, RP11-475E11.9, SIX3, CELF5, AC083899.1, CTD-2521M24.13, CTD-2062F14.2, RPS2P45, TBR1, AC091493.1, GPR35, OPRK1, LRRC4C, AMER3, UBTFL11, ASPRV1, SLC26A4, ABC13-48559800H2.1, SLC25A48, SFI1, POU2F3, MTX1LP, RP11-325O24.5, SYCP3,
LLNLF-187D8.1, RPS3AP46, SERAC1, SPATA4, HMGN1P16, LRRC37A, DOK2, GPM6B, GNG3, ZSWIM1, GAPDHP68, GLRA1, MIR9-1HG, PMF1-BGLAP, ZNF483, ITGAD, FAM110D, ZNF286B, EMCN, UBE2D4, FOXJ1, MYO3B, VAMP2, CT45A8, RP11-820K3.2,
CDKL1, PPIL6, ZNF683, ATP5MC2P4, OR2A2, CT45A9, IRX2, ARHGAP44, HABP2, RP11-638L3.4, RPSAP6, HMGN1P14, RNF5P1, DNAJB5P1, AC074141.3, RP11-788M5.3, ABC7-42418200C9.1, MYADML, RP1-203P18.1, CD3G, KRT18P36, AC008686.1, BCLAF1P2, SHANK1, CBX3P9,
TRIM67, LMO3, NUDT4B, NUDT4P2, GNPTAB, ZNF385D, DOK1, KB-1980E6.2, CACNA1D, CFAP157, PDE11A, F8A2, DCLRE1C, FAM234B, HTATSF1P1, SYCE1L, PDILT, GCM1, TSPOAP1, BTBD7P1, ZNF333, AC005086.2, PPARA, HNF1B, MS4A10,
CCL26, RP11-362F19.2, LYPD4, ZNF775, RPL7AP66, NIFKP4, ZNF578, MED15P9, DPP6, GNRHR2P1, PPIAL4G, NOVA2, CACNA1A, HMGB3P24, GLDN, CACNA1E, RP11-345J4.3, NOVA1, ENPP1, CTC1, ADAM5, RP5-928E24.4, ICA1L, FAM76A, CTD-2165H16.3,
SRSF4, RP1-34L19.1, FBXL17, GBP1P1, KLHL30, RP11-350G24.2, AC004386.4, GFAP, CH507-9B2.1, RND1, PAK5, PSG2, CNDP1, TIPE1, FAM124A, ZBTB20, RIPPLY3, CPEB1, IBA57, PCNX2, RHD, DAPL1, AP1M1, ERBB3, EMX2,
ASGR1, LRRC19, TCEANC, CALHM1, FILIP1, GPLD1, RP11-628J14.1, KLK2, FAM117A, TNNC1, DCAKD, SCUBE1, SLC4A1, RILP, MIXL1, GDPGP1, METTL16, KCNT1, RP11-154D6.2, KLHDC1, ALG14, LMTK3, VPS37B, ITPRIPL1, CDH7,
CD180, NDUFS7, EFR3B, CTD-3105H18.18, MUC17, TRIM72, C9orf78, TPI1P1, CTNNA2, RP11-266L9.1, ANKS4B, RP5-994D16.11, SLITRK1, SULT1A1, PIP5K1B, PPM1N, ZNF284, STK31, GDF5, MDGA2, RP4-569D19.5, AC006509.7, FOXP2, FKBP9P1, PER2,
SLC60A2P1, AC013470.6, USP27X, BTN3A2, NAGPA, FAM178B, AC002310.17, FAM184B, ZNF75A, KLK7, EIF4BP7, RNF122, MS4A4E, KIAA0930, IPO8P1, RIMKLBP1, ENKD1, RP11-29H23.5, RP11-24B13.2, SARDH, CNR2, SPMIP5, PRR15L, HES7, SLC15A1,
TPSB2, NFKBIB, RAB12, RP11-451G4.2, ZACN, FGF8, ZC2HC1C, CCNDBP1, ANK3, RP11-349N19.2, CNGB1, PCSK6, RBM23, BAG4, MAP2K2, COMP, TNFRSF13C, SH3GL3, RP11-680E19.1, KAT8, SCRG1, SLC36A3, RP11-717K11.2, NTNG2, MON1B,
SHOX, AC000367.1, CELF4, ZNF514, SRGAP2B, CDH4, RBFOX3, DAW1, SLC2A4, NEUROD1, RP11-288C17.1, ZNF610, ZNF570, CT55, BROX, FAM27E3, MIGA1, OR8B7P, POPDC2, ZNF688, MIR1915HG, ATP8A2, MOGAT3, NOS1AP, SLC23A3
